WP_BASE_EXCISION_REPAIR
Homo sapiens, MSigDB 2026.2.Hs, WikiPathways

Base excision repair

Exact source: WP4752

Members (43):
- ADPRS (ADP-ribosylserine hydrolase)
- APEX1 (apurinic/apyrimidinic endodeoxyribonuclease 1)
- APTX (aprataxin)
- FEN1 (flap structure-specific endonuclease 1)
- HMGB1 (high mobility group box 1)
- LIG1 (DNA ligase 1)
- LIG3 (DNA ligase 3)
- MBD4 (methyl-CpG binding domain 4, DNA glycosylase)
- MPG (N-methylpurine DNA glycosylase)
- MUTYH (mutY DNA glycosylase)
- NEIL1 (nei like DNA glycosylase 1)
- NEIL2 (nei like DNA glycosylase 2)
- NEIL3 (nei like DNA glycosylase 3)
- NTHL1 (nth like DNA glycosylase 1)
- OGG1 (8-oxoguanine DNA glycosylase)
- PARP1 (poly(ADP-ribose) polymerase 1)
- PARP2 (poly(ADP-ribose) polymerase 2)
- PARP3 (poly(ADP-ribose) polymerase family member 3)
- PARP4 (poly(ADP-ribose) polymerase family member 4)
- PCNA (proliferating cell nuclear antigen)
- PNKP (polynucleotide kinase 3'-phosphatase)
- POLB (DNA polymerase beta)
- POLD1 (DNA polymerase delta 1, catalytic subunit)
- POLD2 (DNA polymerase delta 2, accessory subunit)
- POLD3 (DNA polymerase delta 3, accessory subunit)
- POLD4 (DNA polymerase delta 4, accessory subunit)
- POLE (DNA polymerase epsilon, catalytic subunit)
- POLE2 (DNA polymerase epsilon 2, accessory subunit)
- POLE3 (DNA polymerase epsilon 3, accessory subunit)
- POLE4 (DNA polymerase epsilon 4, accessory subunit)
- POLG (DNA polymerase gamma, catalytic subunit)
- POLG2 (DNA polymerase gamma 2, accessory subunit)
- POLL (DNA polymerase lambda)
- RFC1 (replication factor C subunit 1)
- RFC2 (replication factor C subunit 2)
- RFC3 (replication factor C subunit 3)
- RFC4 (replication factor C subunit 4)
- RFC5 (replication factor C subunit 5)
- SMUG1 (single-strand-selective monofunctional uracil-DNA glycosylase 1)
- TDG (thymine DNA glycosylase)
- TDP1 (tyrosyl-DNA phosphodiesterase 1)
- UNG (uracil DNA glycosylase)
- XRCC1 (X-ray repair cross complementing 1)
